Gene set: TG(16:0/20:4(8Z,11Z,14Z,17Z)/18:3(6Z,9Z,12Z))
Species: Homo sapiens
Database: Harmonizome dataset HMDB Metabolites of Enzymes
Link: http://www.hmdb.ca/metabolites/HMDB44543
Set type: metabolite
Association: protein-metabolite associations by manual literature curation
Measurement: association by literature curation

Genes (34):
- APOA1 (apolipoprotein A1)
- APOA4 (apolipoprotein A4)
- APOA5 (apolipoprotein A5)
- APOB (apolipoprotein B)
- APOC3 (apolipoprotein C3)
- APOE (apolipoprotein E)
- CD36 (CD36 molecule (CD36 blood group))
- CEL (carboxyl ester lipase)
- CES1 (carboxylesterase 1)
- CETP (cholesteryl ester transfer protein)
- CPT1A (carnitine palmitoyltransferase 1A)
- CPT1B (carnitine palmitoyltransferase 1B)
- CPT2 (carnitine palmitoyltransferase 2)
- DGAT1 (diacylglycerol O-acyltransferase 1)
- DGAT2 (diacylglycerol O-acyltransferase 2)
- LIPA (lipase A, lysosomal acid type)
- LIPC (lipase C, hepatic type)
- LIPE (lipase E, hormone sensitive type)
- LIPF (lipase F, gastric type)
- LIPG (lipase G, endothelial type)
- LPL (lipoprotein lipase)
- MGLL (monoglyceride lipase)
- MOGAT1 (monoacylglycerol O-acyltransferase 1)
- MOGAT2 (monoacylglycerol O-acyltransferase 2)
- MOGAT3 (monoacylglycerol O-acyltransferase 3)
- MTTP (microsomal triglyceride transfer protein)
- P4HB (prolyl 4-hydroxylase subunit beta)
- PLB1 (phospholipase B1)
- PNLIP (pancreatic lipase)
- PNLIPRP1 (pancreatic lipase related protein 1)
- PNLIPRP2 (pancreatic lipase related protein 2 (gene/pseudogene))
- PNPLA3 (patatin like domain 3, 1-acylglycerol-3-phosphate O-acyltransferase)
- PNPLA4 (patatin like domain 4, phospholipase and triacylglycerol lipase)
- SLC27A1 (solute carrier family 27 member 1)
